Organism: Homo sapiens
Source: DisGeNET, all sources
Class: Disease or Syndrome

Score below 0.1, mostly text-mined (16):
- TP53 (tumor protein p53)
- CDKN2A (cyclin dependent kinase inhibitor 2A)
- CDKN1A (cyclin dependent kinase inhibitor 1A)
- ERBB2 (erb-b2 receptor tyrosine kinase 2)
- ESR1 (estrogen receptor 1)
- FHIT (fragile histidine triad diadenosine triphosphatase)
- ITGA6 (integrin subunit alpha 6)
- MGMT (O-6-methylguanine-DNA methyltransferase)
- MLH1 (mutL homolog 1)
- PML (PML nuclear body scaffold)
- SDC1 (syndecan 1)
- TERT (telomerase reverse transcriptase)
- TGFB1 (transforming growth factor beta 1)
- TNF (tumor necrosis factor)
- DOCK8 (dedicator of cytokinesis 8)
- H3P10 (H3 histone pseudogene 10)

Disease: Disease due to Papilloma virus
UMLS: C0950124
